# PMC5848610-supp Gr.228809.117 Supplemental Table S4.xlsx-Table S4B-Supplemental Table S4B Differentially Expressed Genes Upon ZFX Knock Down In MCF-7

Organism: Homo sapiens
Source: Enrichr library Rummagene signatures
Set type: gene sets mined from supplementary tables of open-access papers
Resource: https://rummagene.com/

Labelled down (159):
ABCG2, ADM2, ALDH1L2, ALDH3A1, ANGPTL4, ANXA1, ARG2, ASB3, ASNS, ATF3, BDKRB2, BEST1, BHLHA15, BIRC3, C2CD4A, C3, CCNA1, CEBPB, CHAC1, CLGN, CMKLR2, COL9A3, COLEC12, CPEB3, CREB5,
CSRNP1, CYP1A1, CYP1B1, DAPP1, DDIT3, DNAJB9, DUSP8, EAF2, EID3, ENTPD8, F8A1, F8A2, F8A3, FBXO16, FKBP11, FKBP14, FOSL1, FRMD4B, GAB2, GAB4, GABARAPL1, GABARAPL3, GADD45A, GDF15, GEM,
GLDN, GMPR, GPR75-ASB3, H1-3, H2BC13, H4C1, H4C11, H4C12, H4C13, H4C14, H4C15, H4C16, H4C2, H4C3, H4C4, H4C5, H4C6, H4C8, H4C9, HBEGF, HERPUD1, HIC1, HMOX1, HRK, HSPA5,
HYOU1, ICAM1, IER3, IFI30, IL6, IL6R, INHBE, IRAK2, IRF7, ISG20, ITGA10, KCP, KLHDC7B, KRT13, LIF, LIPG, LMCD1, LONRF3, LRG1, LRRC15, LSMEM2, LURAP1L, LVRN, LZTS3, MAFF,
MAFK, MAP1B, MAP1LC3B, MAP1LC3B2, MAPRE2, MUC4, MUC5AC, MYO7A, NHLRC4, NIBAN1, NPHS1, NR1D1, NR4A1, NTNG1, NWD2, OSGIN1, PDLIM3, PEAR1, PLA2G4C, PPP1R15A, PPP2R5B, PSAPL1, PTAFR, PTGR1, PTPRH,
RAB24, RASD1, RELB, RGCC, RGS16, RHCG, RND1, SDCBP2, SDF2L1, SDR16C5, SELENOK, SERPINB8, SERPINE2, SESN2, SIGLEC15, SLC3A2, SLC6A9, SLC7A11, SLC7A5, ST3GAL1, STRA6, SYNE3, TEX14, TMEM156, TMPRSS11E,
TNF, TNFAIP2, TNFAIP3, TP53INP2, TRIB3, TRIM29, UPP1, XKRX, ZEB1

Study: PMC5848610
